Organism: Homo sapiens
Source: Harmonizome dataset GeneRIF Biological Term Annotations
Set type: biological term
Association: gene-biological term associations from literature-supported statements describing functions of genes
Measurement: association by literature curation

Genes (59):
- HMGB1 (high mobility group box 1)
- APLN (apelin)
- KCNJ15 (potassium inwardly rectifying channel subfamily J member 15)
- KCNE2 (potassium voltage-gated channel subfamily E regulatory subunit 2)
- TRPM2 (transient receptor potential cation channel subfamily M member 2)
- HSPA1A (heat shock protein family A (Hsp70) member 1A)
- OPA1 (OPA1 mitochondrial dynamin like GTPase)
- VIP (vasoactive intestinal peptide)
- KCNA5 (potassium voltage-gated channel subfamily A member 5)
- KCNK3 (potassium two pore domain channel subfamily K member 3)
- PRKCQ (protein kinase C theta)
- PXK (PX domain containing serine/threonine kinase like)
- AMY1A (amylase alpha 1A)
- EGFR (epidermal growth factor receptor)
- F2 (coagulation factor II, thrombin)
- GJA1 (gap junction protein alpha 1)
- PRKCD (protein kinase C delta)
- PTGS2 (prostaglandin-endoperoxide synthase 2)
- TPCN1 (two pore segment channel 1)
- PEX6 (peroxisomal biogenesis factor 6)
- GH1 (growth hormone 1)
- VEGFA (vascular endothelial growth factor A)
- KCNMA1 (potassium calcium-activated channel subfamily M alpha 1)
- KCNC4 (potassium voltage-gated channel subfamily C member 4)
- H4C1 (H4 clustered histone 1)
- KCNH2 (potassium voltage-gated channel subfamily H member 2)
- TNF (tumor necrosis factor)
- ADCYAP1 (adenylate cyclase activating polypeptide 1)
- FGF1 (fibroblast growth factor 1)
- P2RX7 (purinergic receptor P2X 7)
- NTF3 (neurotrophin 3)
- ACE (angiotensin I converting enzyme)
- GJA5 (gap junction protein alpha 5)
- CLDN4 (claudin 4)
- GJC1 (gap junction protein gamma 1)
- HTR1A (5-hydroxytryptamine receptor 1A)
- PRKCB (protein kinase C beta)
- IL6 (interleukin 6)
- SERPINI1 (serpin family I member 1)
- PRKCE (protein kinase C epsilon)
- CHRNA7 (cholinergic receptor nicotinic alpha 7 subunit)
- TBX18 (T-box transcription factor 18)
- MIR328 (microRNA 328)
- FGF2 (fibroblast growth factor 2)
- KCNQ1 (potassium voltage-gated channel subfamily Q member 1)
- SYK (spleen associated tyrosine kinase)
- CLDN5 (claudin 5)
- KCNN3 (potassium calcium-activated channel subfamily N member 3)
- OCLN (occludin)
- EMD (emerin)
- MYOCD (myocardin)
- CLDN2 (claudin 2)
- IFNG (interferon gamma)
- EIF5A (eukaryotic translation initiation factor 5A)
- GJA4 (gap junction protein alpha 4)
- BDNF (brain derived neurotrophic factor)
- GJD2 (gap junction protein delta 2)
- ANK2 (ankyrin 2)
- CACNB4 (calcium voltage-gated channel auxiliary subunit beta 4)

Set: electrical
